# ciliary neurotrophic factor receptor activity (GO:0004897)

Organism: Mus musculus
Source: miEAA, GO Annotations indirect mature

microRNAs (33):
mmu-miR-1187, mmu-miR-1198-5p, mmu-miR-1199-5p, mmu-miR-128-3p, mmu-miR-130a-3p, mmu-miR-142a-3p, mmu-miR-144-3p, mmu-miR-149-5p, mmu-miR-155-5p, mmu-miR-1896, mmu-miR-1934-5p, mmu-miR-24-3p, mmu-miR-27a-3p, mmu-miR-27b-3p, mmu-miR-301b-3p, mmu-miR-3097-3p, mmu-miR-329-3p, mmu-miR-362-3p, mmu-miR-425-5p, mmu-miR-431-5p, mmu-miR-466a-5p, mmu-miR-466d-5p, mmu-miR-466e-5p, mmu-miR-466i-5p, mmu-miR-466k,
mmu-miR-466l-5p, mmu-miR-466p-5p, mmu-miR-5099, mmu-miR-511-3p, mmu-miR-669e-5p, mmu-miR-673-5p, mmu-miR-713, mmu-miR-717
